Organism: Homo sapiens
Source: Enrichr library Elsevier Pathway Collection
Set type: genes taking part in a curated pathway
Resource: http://www.transgene.ru/disease-pathways/

Genes (17):
- ITGB1 (integrin subunit beta 1)
- MAPK14 (mitogen-activated protein kinase 14)
- MAP2K4 (mitogen-activated protein kinase kinase 4)
- BCAR1 (BCAR1 scaffold protein, Cas family member)
- PDPK1 (3-phosphoinositide dependent protein kinase 1)
- DOCK1 (dedicator of cytokinesis 1)
- AKT1 (AKT serine/threonine kinase 1)
- MAP2K6 (mitogen-activated protein kinase kinase 6)
- NFKBIA (NFKB inhibitor alpha)
- MAP2K3 (mitogen-activated protein kinase kinase 3)
- MAP3K11 (mitogen-activated protein kinase kinase kinase 11)
- PTK2 (protein tyrosine kinase 2)
- RAC1 (Rac family small GTPase 1)
- CRK (CRK proto-oncogene, adaptor protein)
- MAP3K1 (mitogen-activated protein kinase kinase kinase 1)
- FN1 (fibronectin 1)
- VAV1 (vav guanine nucleotide exchange factor 1)

Gene set: FibronectinR -> NF-kB Signaling
